Phenotype: abnormal cecum morphology
Species: Mus musculus
Database: Mouse Genome Informatics, Mammalian Phenotype annotations of single-gene genotypes
Description: any structural anomaly of the large sac at the ileum and large intestine junction
Identifier: MP:0000494
Synonyms: abnormal caecum morphology
Parent terms: is a abnormal large intestine morphology
Child terms with annotated genes: absent cecum (1); enlarged cecum (44); small cecum (5); coiled cecum (3); abnormal cecum development (2); distended cecum (8); cecal atresia (2); abnormal cecum position (2); abnormal cecum weight (2)

Genes whose perturbation gives this phenotype (49):
- Slc9a8 (solute carrier family 9 (sodium/hydrogen exchanger), member 8): Slc9a8<Gt(YHB273)Byg>/Slc9a8<Gt(YHB273)Byg> PMID:22575219
- Slc49a4 (solute carrier family 49 member 4): Slc49a4<em1(IMPC)Mbp>/Slc49a4<em1(IMPC)Mbp>
- Kit (Kit proto-oncogene receptor tyrosine kinase): Kit<tm2Bsm>/Kit<+> PMID:12754375; Kit<tm1Bpr>/Kit<tm1Bpr> PMID:16061643
- Slc29a3 (solute carrier family 29 (nucleoside transporters), member 3): Slc29a3<em1(IMPC)Mbp>/Slc29a3<em1(IMPC)Mbp>
- Il2rg (interleukin 2 receptor, gamma chain): Il2rg<tm1Wjl>/Y PMID:7697543
- Evc2 (EvC ciliary complex subunit 2): Evc2<em1(IMPC)Mbp>/Evc2<em1(IMPC)Mbp>
- Efemp1 (epidermal growth factor-containing fibulin-like extracellular matrix protein 1): Efemp1<tm1.1(KOMP)Vlcg>/Efemp1<tm1.1(KOMP)Vlcg>
- Tmem248 (transmembrane protein 248): Tmem248<tm1.1(KOMP)Vlcg>/Tmem248<tm1.1(KOMP)Vlcg>
- Casp2 (caspase 2): Casp2<em1(IMPC)Mbp>/Casp2<em1(IMPC)Mbp>
- Crbn (cereblon): Crbn<tm1b(KOMP)Wtsi>/Crbn<tm1b(KOMP)Wtsi>
- Aspscr1 (ASPSCR1 tether for SLC2A4, UBX domain containing): Aspscr1<em1(IMPC)Tcp>/Aspscr1<em1(IMPC)Tcp>
- Afdn (afadin, adherens junction formation factor): Afdn<em1(IMPC)Mbp>/Afdn<+>
- Wnt10b (WNT family member 10B): Wnt10b<tm1e.1(KOMP)Wtsi>/Wnt10b<tm1e.1(KOMP)Wtsi>
- Nfil3 (nuclear factor, interleukin 3, regulated): Nfil3<tm1.1(KOMP)Vlcg>/Nfil3<tm1.1(KOMP)Vlcg>
- Camkv (CaM kinase-like vesicle-associated): Camkv<em1(IMPC)Mbp>/Camkv<em1(IMPC)Mbp>
- Runx3 (runt related transcription factor 3): Runx3<tm1Yg>/Runx3<tm1Yg> PMID:15514019
- Fads6 (fatty acid desaturase domain family, member 6): Fads6<tm1b(EUCOMM)Wtsi>/Fads6<tm1b(EUCOMM)Wtsi>
- Ap2s1 (adaptor-related protein complex 2, sigma 1 subunit): Ap2s1<em1(IMPC)Tcp>/Ap2s1<+>
- Cpne7 (copine VII): Cpne7<em1(IMPC)Mbp>/Cpne7<em1(IMPC)Mbp>
- Or1e1c (olfactory receptor family 1 subfamily E member 1C): Or1e1c<em1(IMPC)Mbp>/Or1e1c<em1(IMPC)Mbp>
- Or1e32 (olfactory receptor family 1 subfamily E member 32): Or1e32<em1(IMPC)Mbp>/Or1e32<em1(IMPC)Mbp>
- Eppin (epididymal peptidase inhibitor): Eppin<em1(IMPC)Mbp>/Eppin<em1(IMPC)Mbp>
- Cnr2 (cannabinoid receptor 2): Cnr2<em1(IMPC)Mbp>/Cnr2<em1(IMPC)Mbp>
- C1qtnf1 (C1q and tumor necrosis factor related protein 1): C1qtnf1<em1(IMPC)Mbp>/C1qtnf1<em1(IMPC)Mbp>
- Cyrib (CYFIP related Rac1 interactor B): Cyrib<m1Ivdi>/Cyrib<m1Ivdi> PMID:31285585
- Ptgs1 (prostaglandin-endoperoxide synthase 1): Ptgs1<em1(IMPC)Mbp>/Ptgs1<em1(IMPC)Mbp>
- 6820408C15Rik (RIKEN cDNA 6820408C15 gene): 6820408C15Rik<em1(IMPC)Mbp>/6820408C15Rik<em1(IMPC)Mbp>
- Sema6c (sema domain, transmembrane domain (TM), and cytoplasmic domain, (semaphorin) 6C): Sema6c<em1(IMPC)Mbp>/Sema6c<em1(IMPC)Mbp>
- Fgf9 (fibroblast growth factor 9): Fgf9<tm1Dor>/Fgf9<tm1Dor> PMID:16308329
- Tlr4 (toll-like receptor 4): Tlr4<tm1.1(KOMP)Vlcg>/Tlr4<tm1.1(KOMP)Vlcg>
- Mllt10 (myeloid/lymphoid or mixed-lineage leukemia; translocated to, 10): Mllt10<em1(IMPC)Mbp>/Mllt10<+>
- Zfp398 (zinc finger protein 398): Zfp398<em1(IMPC)Mbp>/Zfp398<em1(IMPC)Mbp>
- Gucy1b1 (guanylate cyclase 1, soluble, beta 1): Gucy1b1<tm1.1Frb>/Gucy1b1<tm1.1Frb> PMID:17452643
- Shfl (shiftless antiviral inhibitor of ribosomal frameshifting): Shfl<tm1.1(KOMP)Mbp>/Shfl<tm1.1(KOMP)Mbp>
- Cartpt (CART prepropeptide): Cartpt<em1(IMPC)Mbp>/Cartpt<em1(IMPC)Mbp>
- Srpk3 (serine/arginine-rich protein specific kinase 3): Srpk3<tm1b(KOMP)Wtsi>/Y
- Tmcc2 (transmembrane and coiled-coil domains 2): Tmcc2<em1(IMPC)Mbp>/Tmcc2<+>
- Irag1 (inositol 1,4,5-triphosphate receptor associated 1): Irag1<em1(IMPC)Ccpcz>/Irag1<em1(IMPC)Ccpcz>
- Cdx2 (caudal type homeobox 2): Cdx2<tm1Mmt>/Cdx2<+> PMID:10383162
- Mgst2 (microsomal glutathione S-transferase 2): Mgst2<em1(IMPC)Mbp>/Mgst2<em1(IMPC)Mbp>
- Smad4 (SMAD family member 4): Smad4<m4Mag>/Smad4<+> PMID:16518688
- Kbtbd12 (kelch repeat and BTB (POZ) domain containing 12): Kbtbd12<em1(IMPC)Mbp>/Kbtbd12<em1(IMPC)Mbp>
- Pramel12 (PRAME like 12): Pramel12<em1(IMPC)Mbp>/Pramel12<em1(IMPC)Mbp>
- Chsy1 (chondroitin sulfate synthase 1): Chsy1<em1(IMPC)Mbp>/Chsy1<em1(IMPC)Mbp>
- Gopc (golgi associated PDZ and coiled-coil motif containing): Gopc<tm1e.1(EUCOMM)Wtsi>/Gopc<+>
- Ica1 (islet cell autoantigen 1): Ica1<tm1b(EUCOMM)Wtsi>/Ica1<tm1b(EUCOMM)Wtsi>
- Fnip1 (folliculin interacting protein 1): Fnip1<em1(IMPC)Ccpcz>/Fnip1<em1(IMPC)Ccpcz>
- Gm14496 (predicted gene 14496): Gm14496<em2(IMPC)Mbp>/Gm14496<em2(IMPC)Mbp>
- Man2a1 (mannosidase 2, alpha 1): Man2a1<em1(IMPC)Hmgu>/Man2a1<em1(IMPC)Hmgu>

Further genes annotated to more specific terms (33):
Slc9a3, Clmp, Mlxipl, Fgf10, Slc12a2, Nkx2-3, Tbl1xr1, Thg1l, Cftr, Dh, Nr1h4, Nup35, Prox2, Slc4a4, Slc22a4, Ica1l, Ctrc, Tcf7l2, Six1, Scmh1, Slc5a1, Myoz1, Wrnip1, Klrb1, Tlx2,
Kcnn4, Zfp61, Got2, Lmna, Pan3, Vipr1, Uqcrh, Fgfr2
